# toxoplasmosis

Organism: Xenopus tropicalis
Source: Alliance of Genome Resources disease annotations
Evidence codes: IEA electronic annotation

A coccidiosis that has material basis in protozoan Toxoplasma gondii. The parasite effects most genera of warm-blooded animals, including humans, but the primary host is the felid (cat) family. Animals are infected by eating infected meat, by ingestion of feces of a cat that has itself recently been infected, or transmission_by mother to fetus. The symptoms include bilateral, nontender cervical or axillary lymphadenopathy, fever, malaise, myalgia, hepatosplenomegaly, anemia and leukopenia.

Associated genes (5):
- bax (BCL2-associated X protein): marker via orthology, IEA based on Bax (Rno)
- ccl5 (chemokine (C-C motif) ligand 5): marker via orthology, IEA based on Ccl5 (Rno)
- nfkbia (NFKB inhibitor alpha): implicated via orthology, IEA based on NFKBIA (Hsa)
- xilr1 (Ig-like receptor 1): implicated via orthology, IEA based on KIR3DS1 (Hsa)
- xilr2 (Ig-like receptor 2): implicated via orthology, IEA based on KIR3DS1 (Hsa)

Further genes annotated to more specific terms (1):
mhc2-daa

Identifier: DOID:9965
Synonyms: disseminated toxoplasmosis; Toxoplasma gondii infection; Toxoplasma gondii infections; toxoplasmoses
Parent terms: is a coccidiosis
Child terms with annotated genes: congenital toxoplasmosis (1)
